Sphingosine-1-phosphate receptor 2 (S1PR2)
Therapeutic Target Database, clinical trial target

Gene: S1PR2
Synonyms: Sphingosine 1-phosphate receptor Edg-5; S1PR2; S1P2; S1P receptor Edg-5; S1P receptor 2; Endothelial differentiation G-protein coupled receptor 5
Class: GPCR rhodopsin
Function: Receptor for the lysosphingolipid sphingosine 1- phosphate (S1P). S1P is a bioactive lysophospholipid that elicits diverse physiological effect on most types of cells and tissues. When expressed in rat HTC4 hepatoma cells, is capable of mediating S1P-induced cell proliferation and suppression of apoptosis.

Drugs by highest clinical status
Phase 2: Amiselimod
Patented: US8975409, Example 13 (inhibitor); SCHEMBL15295829 (inhibitor); Jte 013 (inhibitor); US8975409, Example 9(3) (inhibitor); Unii-R228S06soh (inhibitor); US8975409, Comparative compound B (inhibitor)
Investigative: AUY954 (agonist)
